PMC7647985 F4
Homo sapiens, Enrichr library PFOCR Pathways 2023

Study: PMC7647985
Set type: genes read from a pathway figure of a published paper
Resource: https://pfocr.wikipathways.org/

Genes (20):
BRAF, C2, CRK, DOCK3, FGF2, GRB2, ITGB1, ITGB3, ITGB5, NFKB1, NFKBIA, NRAS, PLAU, RAC1, RELA, RHOC, SRC, TIMP2, VTN, WASF2
